Organism: Rattus norvegicus
Source: Gene Ontology annotations
Aspect: cellular component
Evidence codes: ISO sequence orthology

Genes annotated directly (1):
- Cep290 (centrosomal protein 290): located in, ISO

GO term: photoreceptor proximal connecting cilium
The proximal region of the photoreceptor connecting cilium is similar to the transition zone of unspecialized primary cilia and houses several major transition zone complexes, including NPHP, MKS, and RPGR.
Identifier: GO:0120205
Parent terms: is a cellular anatomical structure; part of photoreceptor connecting cilium
